# fgf2

Organism: Homo sapiens
Source: Harmonizome dataset GeneRIF Biological Term Annotations
Set type: biological term
Association: gene-biological term associations from literature-supported statements describing functions of genes
Measurement: association by literature curation

fibroblast growth factor 2 (basic). The protein encoded by this gene is a member of the fibroblast growth factor (FGF) family. FGF family members bind heparin and possess broad mitogenic and angiogenic activities. This protein has been implicated in diverse biological processes, such as limb and nervous system development, wound healing, and tumor growth. The mRNA for this gene contains multiple polyadenylation sites, and is alternatively translated from non-AUG (CUG) and AUG initiation codons, resulting in five different isoforms with distinct properties. The CUG-initiated isoforms are localized in the nucleus and are responsible for the intracrine effect, whereas, the AUG-initiated form is mostly cytosolic and is responsible for the paracrine and autocrine effects of this FGF. [provided by RefSeq, Jul 2008] (NCBI Entrez Gene Database, 2247)

Genes (122):
A2M, AKT1, ANOS1, APEX1, ATP6AP2, BAG3, BDNF, BIRC5, BMP4, BMPR1B, CASP1, CCND1, CRYAB, CSNK2B, CXCL12, DAB2, DIABLO, EGF, EGR1, F2, FES, FGF1, FGF10, FGF18, FGF2,
FGFBP1, FGFR1, FGFR2, FGFR3, FGG, FOS, GDNF, GPC1, GREM1, GSK3B, HBEGF, HDAC5, HGF, HIF1A, HMGA2, HOXA10, HPSE, HSP90AA1, HSPG2, IBSP, ID1, IGF1, IGF2, IL17RD, IL1B,
IL6R, INHBA, JUN, KDR, KL, LACRT, LYVE1, MAPK1, MAPK3, MIR152, MIR503, MMP7, MMP9, MZF1, NAMPT, NANOG, NFKB1, NGF, NOS3, NOTCH1, NRP1, NTF3, NUDT6, PDGFA, PDGFB,
PDGFRA, PECAM1, PF4, PFKFB4, PIK3CA, PIK3CG, PLCG1, PRKCA, PRMT5, PTGFR, PTN, PTTG1, PTX3, REM2, RPL29, RUNX2, S100B, SDC1, SDC4, SHC1, SLIT2, SMN1, SOCS1, SOCS3, SOD1,
SOX9, SP1, SPP1, SRC, STAT3, STC1, SULF2, TEC, TGFB1, TGFB2, TGFB3, TGFBR1, TGFBR2, TGFBR3, TNF, TNFSF10, TNFSF11, TNS4, TP53, VEGFA, VEGFC, YY1
